Ganglioside GT1b (d18:0/16:0)
Homo sapiens, Harmonizome dataset HMDB Metabolites of Enzymes

Link: http://www.hmdb.ca/metabolites/HMDB11964
Set type: metabolite
Association: protein-metabolite associations by manual literature curation
Measurement: association by literature curation

Genes (39):
- B3GALT5 (beta-1,3-galactosyltransferase 5)
- B3GNT5 (UDP-GlcNAc:betaGal beta-1,3-N-acetylglucosaminyltransferase 5)
- CD1A (CD1a molecule)
- CD1B (CD1b molecule)
- CD1C (CD1c molecule)
- CD1D (CD1d molecule)
- CD1E (CD1e molecule)
- CPTP (ceramide-1-phosphate transfer protein)
- GBA2 (glucosylceramidase beta 2)
- GBGT1 (globoside alpha-1,3-N-acetylgalactosaminyltransferase 1 (FORS blood group))
- GLTP (glycolipid transfer protein)
- GLTPD2 (glycolipid transfer protein domain containing 2)
- GM2A (ganglioside GM2 activator)
- GPAA1 (glycosylphosphatidylinositol anchor attachment 1)
- LBP (lipopolysaccharide binding protein)
- NPC2 (NPC intracellular cholesterol transporter 2)
- PIGA (phosphatidylinositol glycan anchor biosynthesis class A)
- PIGB (phosphatidylinositol glycan anchor biosynthesis class B)
- PIGC (phosphatidylinositol glycan anchor biosynthesis class C)
- PIGF (phosphatidylinositol glycan anchor biosynthesis class F)
- PIGG (phosphatidylinositol glycan anchor biosynthesis class G (EMM blood group))
- PIGH (phosphatidylinositol glycan anchor biosynthesis class H)
- PIGK (phosphatidylinositol glycan anchor biosynthesis class K)
- PIGL (phosphatidylinositol glycan anchor biosynthesis class L)
- PIGM (phosphatidylinositol glycan anchor biosynthesis class M)
- PIGN (phosphatidylinositol glycan anchor biosynthesis class N)
- PIGO (phosphatidylinositol glycan anchor biosynthesis class O)
- PIGP (phosphatidylinositol glycan anchor biosynthesis class P)
- PIGQ (phosphatidylinositol glycan anchor biosynthesis class Q)
- PIGS (phosphatidylinositol glycan anchor biosynthesis class S)
- PIGT (phosphatidylinositol glycan anchor biosynthesis class T)
- PIGU (phosphatidylinositol glycan anchor biosynthesis class U)
- PIGV (phosphatidylinositol glycan anchor biosynthesis class V)
- PIGW (phosphatidylinositol glycan anchor biosynthesis class W)
- PIGX (phosphatidylinositol glycan anchor biosynthesis class X)
- PIGY (phosphatidylinositol glycan anchor biosynthesis class Y)
- PIGZ (phosphatidylinositol glycan anchor biosynthesis class Z (Gwada blood group))
- PLEKHA8 (pleckstrin homology domain containing A8)
- PLEKHA8P1 (pleckstrin homology domain containing A8 pseudogene 1)
